# GOBP_OOCYTE_MATURATION

Organism: Homo sapiens
Source: MSigDB 2026.2.Hs, GO biological process

oocyte maturation

Members (25):
ANG BNC1 CCNB1 EDN1 EDNRA EREG LSM14B MOS NPPC NPR2 OOSP2 PABPC1L PABPC4L PDE3A RAB24 RXFP2 SIRT2 TUBB8 TUT4 TUT7 WASHC5 WEE2 YTHDF2 ZAR1 ZAR1L

Exact source: GO:0001556
